Organism: Danio rerio
Source: FishEnrichr library Phenotype GeneRIF Predicted zscore
Set type: genes predicted for the term from their co-expression with genes already linked to it

Genes (93):
klf6a ar kremen1 dlx3b net1 aqp3a agt tp63 dlx5a itga8 cldn15lb slc26a2 slco1d1 esr2b sp9 rock2a sec24d col1a1b leg1.2 akt2 igf1 ism1 creb3l2 fzd2 bmp2a
gas6 col12a1b wnt5b jag1b erbb2 col4a5 ybx1 adgra2 shbg vclb enc3 col18a1a cd2ap lum cldnb twist3 ephb4b and2 hes1 plod1a cdo1 met sox5 amotl2a lrp5
cat cdon boc cxadr dusp6 leg1.1 jupa fgfr2 foxa2 ackr3b col4a6 ajuba plxnb2a.1 angptl2b tbx2b and1 slc2a2 ttpa mmp14a anxa4 st3gal7 myo1b rpl5a cav1 hmcn2
itgav dlc hey1 notch3 gpx4a dlx2a wls itgb1a apoc1 fn1b f10 fgfrl1a hsd17b4 yap1 mmp14b dhrs9 sdc2 col1a1a

Gene list: somite 18
